Curated Gene Ontology annotations of one organism
Evidence codes: ISS sequence or structural similarity

cytoplasm (cellular component, GO:0005737)
- rpl15 (Large ribosomal subunit protein eL15): located in, ISS

extracellular region (cellular component, GO:0005576)
- Q8AV82 (Growth hormone): located in, ISS
- Q2L873 (Growth hormone): located in, ISS

hyperosmotic salinity response (biological process, GO:0042538)
- Q8AV82: involved in, ISS
- Q2L873: involved in, ISS

negative regulation of apoptotic process (biological process, GO:0043066)
- Q4VW68 (Leptin): involved in, ISS

positive regulation of estradiol secretion (biological process, GO:2000866)
- Q4VW68: involved in, ISS

positive regulation of female gonad development (biological process, GO:2000196)
- Q4VW68: involved in, ISS

positive regulation of luteinizing hormone secretion (biological process, GO:0033686)
- Q4VW68: involved in, ISS

positive regulation of progesterone secretion (biological process, GO:2000872)
- Q4VW68: involved in, ISS

response to L-arginine (biological process, GO:1903576)
- Q8AV82: involved in, ISS
- Q2L873: involved in, ISS

response to peptide hormone (biological process, GO:0043434)
- Q8AV82: involved in, ISS
- Q2L873: involved in, ISS

response to starvation (biological process, GO:0042594)
- Q8AV82: involved in, ISS
- Q2L873: involved in, ISS

Organism: Silurus asotus
